Transcription factor: TBXT (T-box transcription factor T)
Species: Homo sapiens
Database: ChEA3, Enrichr query co-occurrence library
Content: the 300 genes that most often appear with the factor in gene lists submitted for enrichment analysis

Co-occurring genes (292):
EOMES, PITX2, GBX2, SP5, OTX2, CDX2, LEF1, SLC6A2, TBX3, EVX1, MSX2, FOXA2, PXDN, GATA4, GATA3, PAX6, PRDM1, AURKB, MSX1, WNT3, LHX1, MIXL1, FOXC2, CDX1, SOX11,
SOX17, TINAGL1, RORA, CYP26A1, NR2F2, SALL3, FOXB1, BMP4, GAD1, FST, DKK1, HAND1, FGF8, TFAP2C, ALX4, WT1, NCOA3, GLI2, UNCX, PCDH8, GATA6, ONECUT2, ZIC3, PTP4A3, TBX15,
LPAR1, FOXF1, IRX1, COL2A1, TBX1, EBF1, PRDM14, NPTX2, LMX1A, LHX2, FOXQ1, INSM1, SALL1, GSC, ISL1, NR5A2, SP8, PAX7, EN1, TBX4, PAX5, CACNA1A, GATA2, IGF2, OSER1,
LGALSL, PAX3, KLF4, BHLHE40, DLEC1, SOX9, CELSR1, CRMP1, CXCL10, MRTFA, SOX1, ALDH1A2, TFAP2A, LHFPL3, PLPPR3, SOX2, FOXC1, LMX1B, BMP7, MECOM, EN2, PDGFRA, HOXD9, HOXA1, WNT5A,
EGR1, ANK1, SFRP1, PITX1, HOOK2, TAC1, ZIC2, KDR, FZD10, TWIST1, FOS, LHX8, BARX1, MAFB, CDH11, COL18A1, FOXG1, COL5A1, ONECUT1, LHX5, KIF26B, DLX5, TBX20, IGFBP3, DMRT1,
DAB1, DUSP4, FOXA1, RUNX1, PAX2, EBF3, FGFR1, GFI1, CHD6, OLIG3, ESRRG, NR5A1, DLX6, CDKN1A, MEIS2, TBX5, FGFR2, ACTA1, ZIC1, HOXD10, DLGAP2, POU4F2, ETV4, FOXF2, FBN2,
SNAI1, VSIG2, IRX3, SIX2, LGALS12, CDH2, POU3F1, AXIN2, SEMA6A, FOXD3, FLT1, SMIM29, FEZF2, DDR2, SGK1, ALX1, EPAS1, TLX3, IRX4, LAMA1, SHH, DMRTA2, DUSP6, DLK1, LRIG1,
PAX1, CXCL12, IRF4, PDE10A, SMOC2, HMX1, ZBTB16, MEIS1, MYCN, DSP, POU4F1, OLIG2, SERPINB8, TMEM132C, PROM1, CBLN1, SLIT1, HOXC13, EMX2, RUNX3, SIX3, PROX1, HOXA5, HOXA9, TRPM2,
HAS2, CYP1B1, POU3F2, RGMA, ZFHX3, CRLF1, PRKRA, HHAT, ATF3, NR4A2, ASIC2, GDNF, EFNA2, SFRP2, MNX1, CCND2, TENM4, ESRRB, KIT, ID2, NEFL, SOX14, EYA2, DLL1, HLX,
EFNB2, EBF2, NEUROD1, SHOX2, ESRP1, FZD9, TBX18, OSR2, HOXC10, SHISA3, RSPO3, PAX9, SIX1, TFAP2B, ELAVL2, GRIK3, AJAP1, TEAD1, WNT11, RFX4, LMO2, PAX8, GATA5, PCDH7, HAND2,
MYB, GLI3, HOXC8, SIM2, CXCR4, PRTG, EGR2, HNF1B, WNT7B, HOOK1, PRDM16, CYP26B1, SOX3, BCL11A, IRX2, KLF5, CUX2, ETS1, NTN1, GSX1, TRH, MMP2, HOXB3, CA4, MSC,
CPNE1, CADPS2, HOXA2, NFATC1, BMP2, TWIST2, PHOX2B, TCERG1L, CDH13, SIM1, NEFM, ZIC5, RBFOX1, NOTUM, FLNC, CDH4, LOXL2
